GO term: peptidyl-serine ADP-deribosylation
Species: Bos taurus
Database: Gene Ontology annotations
Description: The removal of ADP-ribose from ADP-ribosylserine.
Identifier: GO:0140290
Parent terms: is a protein de-ADP-ribosylation
Aspect: biological process
Evidence codes: IBA biological aspect of ancestor; IEA electronic annotation; ISS sequence or structural similarity

Genes annotated directly (1):
- ADPRS (ADP-ribosylserine hydrolase): involved in, IBA; IEA; ISS
